microRNA set: RPL36A
Species: Homo sapiens
Database: miEAA, NPInter mature

microRNAs (6):
- hsa-miR-328-3p
- hsa-miR-100-5p
- hsa-miR-331-3p
- hsa-miR-1226-3p
- hsa-miR-760
- hsa-miR-877-3p
